ZNF17 (zinc finger protein 17)
Homo sapiens, ChEA3 tissue library, prostate

Content: genes co-expressed with the factor in samples of this tissue

Co-expressed genes (300):
ZNF441 ZNF616 ZNF845 ERCC6 RBAK ZNF252P ZNF551 H2BC18 CUL4B ZNF28 SAR1A ZNF41 RBM12B ZNF304 ZNF543 ZNF256 TOMM70 DCUN1D1 ZNF808 SOCS4 H2BC7 ZNF749 INTS2 BRCC3 ANKRD17
RLIM PPP6R3 ZNF35 ZNF134 GRPEL2 ARID2 AC008522.1 CSTF2T PARG INTS8 DIAPH2 KIAA0586 INTS13 ZNF12 ASAH2B RBM12 H2BC21 ZNF586 FAM120C MRE11 NSF CTDSPL2 TRMT5 H2AC12 ORC2
FANCM DDX6 ZNF805 DCAF13 ZNF772 ZNF175 WDR89 FOXA2 LNPK ZNF398 ZNF443 ZNF480 ZNF717 MSL3B H2BC4 GTF2E1 CLOCK TASOR ZNF322 ZNF254 DSTNP1 ZNF449 NSFP1 MUC7 ERGIC2
CDC27 LRBA TRBV10-3 TTC21B R3HDM1 ZNF197 RAD18 ZNF816 TRBVA AQR H2BC12 OXTR ZFHX4 ECD CEP192 ZNF286A CCDC15 CHIC1 ZNF776 NSD1 ZNF525 MTERF1 SAMD8 CTD-2331H12.8 ZBTB33
GIGYF2 AC243587.1 HMGN2P5 CDC27P1 VEPH1 NPAT ZNF510 ZWINT ZNF280C PHACTR3 USP15 ADNP2 GBX2 STYX BICRAL ZNF184 NAE1 H2BC13 ZNF639 DCTN4 ZSCAN22 ZNF678 ZNF451 ZNF343 EPM2AIP1
PLCB4 TBC1D31 ZNF260 UBR3 CA5BP1 CLASP2 ZNF701 SCGB3A2 ZNF736 CHORDC1 TRBJ1-2 ZNF81 PPM1D ZNF71 VTI1B UBE4A CLCN4 TXLNG CSRNP3 CTD-2557P19.4 NEK4 GREB1L GPHN ZNF823 SRGN
SNRPD1 REXO1L2P H2AC17 ZNF420 TRBV5-7 ZBTB1 VCPIP1 ZNF548 EXOC5 ZSCAN23 ERCC6L SPICE1 XRCC2 GNAZ RTKN2 H2BC14 ADO SYT16 SKP2 RPP40 PROSER1 SMARCAD1 ZNF91 ZNF549 TET1
FNIP1 POLR3B NIPA1 RPGRIP1L CSNK1A1 SMAD5 POLG2 UBE3A IFT88 REST ZZZ3 PALS1 PIK3C2A NTSR1 SYAP1 ZNF148 BNIP3P4 ZNF417 JMJD1C ZNF780A LUZP2 BUB1 API5 PPIP5K2 FOSL1
CFAP97 ZNF107 SMCHD1 NCAPH NUFIP2 NBN MOB1B TBL1XR1 G3BP1 H2BC3 TRBV24-1 USP37 ZNF780B ACOX1 AP5M1 ZNF782 TMEM33 AL109923.1 ARL5A DPF3 POLR3A WDR7 C2orf69 INHBB ZHX3
USP46 BLTP3B ABHD5 MIS18BP1 APPBP2 RANBP2 DSEL CHML ZNF658 ZNF606 CRYBG3 ERI2 CUL2 ZNF484 PTK2 SPOPL ANKEF1 TRBV10-1 CDC42BPA BMS1 CEP128 ZFP91-CNTF RP11-313J2.1 CCNH RP11-255H23.2
FKTN TRPM7 CHM FANCB TRBV2 PANK3 CDC40 ZHX1 GCSH CREB1 CAPN7 PGGT1B PPP2R3A SND1 TIMM8A TRIP11 SLC35F5 ZNF138 MOCS2 SLC39A9 CEP57L1 ABI3BP TRBV8-2 SPECC1L MTERF3
TFAM POLQ PLCG2 ZNF721 ANAPC1 AVL9 ZNF680 ZNF33B MBLAC2 MID2 MTX3 CPNE3 MAPK1IP1L BORCS8-MEF2B ZC2HC1A NECAP1 EIF5 LMLN ARPP19 NAA25 ATRX FAM149B1 NAF1 PHF6 RP11-618P13.1
